# Embryotoxon

Organism: Homo sapiens
Source: Enrichr library DisGeNET
Set type: genes associated with a disease
Resource: https://www.disgenet.org

Genes (30):
ARVCF, COMT, DGCR2, DGCR6, DGCR8, ESS2, FOXC1, GP1BB, HIRA, JAG1, JMJD1C, NOTCH2, PEX1, PEX10, PEX11B, PEX12, PEX13, PEX14, PEX16, PEX19, PEX2, PEX26, PEX3, PEX5, PEX6,
PITX2, RREB1, SEC24C, TBX1, UFD1
